Organism: Canis lupus familiaris
Source: Gene Ontology annotations
Aspect: molecular function
Evidence codes: IBA biological aspect of ancestor; IEA electronic annotation

Genes annotated directly (2):
- AGRP (agouti related neuropeptide): enables, IEA
- ASIP (agouti signaling protein): enables, IBA; IEA

Further genes annotated to more specific terms (3):
A0A8I3PKQ4, MRAP2, POMC

GO term: melanocortin receptor binding
Binding to a melanocortin receptor.
Identifier: GO:0031779
Parent terms: is a neuropeptide receptor binding
Child terms with annotated genes: corticotropin hormone receptor binding (2); type 3 melanocortin receptor binding (3); type 4 melanocortin receptor binding (3); type 5 melanocortin receptor binding (2); type 1 melanocortin receptor binding (5)
